# PMC7176583 F1

Organism: Homo sapiens
Source: Enrichr library PFOCR Pathways 2023
Set type: genes read from a pathway figure of a published paper
Resource: https://pfocr.wikipathways.org/

Genes (11):
SRC, MYC, NOD1, APC, CDH1, SMOX, EGR1, STAT3, MET, GSK3B, TRAF6

Study: PMC7176583
